Gene set: Sesquiterpenes
Species: Homo sapiens
Database: Harmonizome dataset CTD Gene-Chemical Interactions
Description: A C15 terpene. (Chemical Entities of Biological Interest Ontology, CHEBI_35189)
Link: http://ctdbase.org/detail.go?type=chem&acc=D012717
Set type: chemical
Association: gene-chemical associations by manual literature curation
Measurement: association by literature curation

Genes (8):
CASP9, ABCB1, PARP1, TNFRSF1A, BAX, TNFRSF10A, CASP3, CASP8
